renal water transport
Homo sapiens, Gene Ontology annotations

The directed movement of water (H2O) by the renal system.

Identifier: GO:0003097
Parent terms: is a renal system process; is a water transport; part of renal water homeostasis
Child terms with annotated genes: renal water absorption (4)
Aspect: biological process
Evidence codes: IBA biological aspect of ancestor; IDA direct assay

Genes annotated directly (2):
- AQP1 (aquaporin 1 (Colton blood group)): involved in, IDA PMID:9096382; IBA
- AQP6 (aquaporin 6): involved in, IDA PMID:8812490

Further genes annotated to more specific terms (4):
AVP, AVPR2, HAS2, HYAL2
